RBSN (rabenosyn, RAB effector)
Homo sapiens, ChEA3 tissue library, pancreas

Content: genes co-expressed with the factor in samples of this tissue

Co-expressed genes (300):
ZNF100, GDAP2, ZNF652, ZNF570, KAT7, MYO9A, ABHD18, ZNF268, ZBTB10, ZNF483, GPATCH2L, GARNL3, ZNF254, TMEM65, EML6, TCP11L1, ATP8A2P2, SENP2, SCN8A, HAPSTR1, SDE2, MDM4, TMPPE, PRKN, ARIH1,
ZNF555, SMG1P4, ZDBF2, OFD1P17, DPPA4, GAN, ZNF93, FZD3, SLC30A7, ZNF876P, ZNF460, GPLD1, TNRC6B, PIAS2, ARHGAP5, ELF2, PER2, ZNF805, EYS, AGBL4, SPATA6, EPM2A, ZNF451, RAD51AP1P1, CCDC148,
DCAF16, KIAA0825, DR1, CAPN7, PHF3, ZNF264, DCUN1D3, PPARA, METTL16, TPM4P1, RAB12, ZNF778, NAV3, TTC28, SYT14, RP11-474L11.5, ANGEL2, INTS6, MEIOC, SERAC1, RGPD6, ZSCAN29, PPIAL4G, ERVFRD-1, ATP6V0A2,
PTBP2, AC019097.7, NPAS3, RUFY3, ZSWIM1, CFAP251, ZBED6, LCORL, RGPD8, BIRC6, GPATCH2, PRPS1P2, JMY, CACNA1A, TIGIT, CLCC1, RP11-1070B7.3, TDRD6, MKRN5P, ZFAND4, RBM20, HELZ, RP11-114M5.1, WDFY3, ZNF333,
IL5RA, ZNF407, PCDHB1, DYRK1A, ZNF462, AKAP6, PHLPP2, PSG2, EML5, ZNF35, RICTOR, ARID5B, PHF21B, TRIM72, KLHL15, TJP1, ZNF578, RAB33B, TMEM33, ALMS1, ZBTB20, SPATA31G1, RP11-792A8.3, MIR9-1HG, ANKS1B,
ERCC4, DOP1A, HNRNPA3P11, RPL5P14, PGBD4, ZDHHC15, CNKSR3, GLB1L3, LLNLF-187D8.1, OTULIN, CFAP144P1, CTD-2538A21.1, HNRNPA1P6, ANKRD36BP2, KLLN, TMPRSS11B, PLAG1, VPS13C, ANKUB1, SUZ12P1, TRIM33, IBA57, FAM76A, KIAA1210, DMGDH,
RP5-994D16.11, RP11-631M6.3, STAG2, ATP8A2, ILF2P1, ZBTB37, ZNF662, ADGRV1, CNDP1, PCM1, WSCD1, MTRNR2L7, TBX5, TSPYL1, HS3ST3B1, VPS13D, SYCP1, OPRK1, PPIL6, MYADML, LCOR, RP11-188C12.2, CNR2, CCNL2P1, FFAR2,
RP11-358L22.2, SMG1P1, AKAP17BP, TSSK4, USP49, TTC17, MTRNR2L12, EIF2S2P5, KIF1B, SEC14L3, RND2, TTBK2, SBNO1, PBOV1, RP11-503N18.5, RALGAPA1, NHLRC2, ZNF492, ZNF625, XRN1, ZNF516, MTRNR2L4, OTUD4P1, ZNF548, AICDA,
CEP112, HRC, DENND4A, SCRG1, USP6NL, SALL3, ZC3H10, HMGB3P14, ERBB4, OAZ3, TBR1, AC017078.1, GDPGP1, ZNF284, PDIK1L, SMG1P3, PAN3, PRKAR2A, UBN2, ZNF107, DNAL1, ZMYM2, SENP5, ZNF418, CACNG2,
ANKRD45, NOVA2, AQR, ZNF285, TADA1, AC083899.1, MS4A10, MARVELD2, CA5B, GRM3, PCNX2, CCSER1, RASGEF1B, ELAVL3, TTC39C, WNK3, CTDSPL2, PAX1, ZNF726, SNX25, MYO3B, CDKL1, RP11-345I18.4, ALG14, ZNF66,
RP4-673D20.6, NDUFB4P2, EEF1GP3, GRIK2, SRGAP2B, LIMD1, ATXN7, FAM124A, QRSL1P3, CD47, PHC3, FAM110D, RP11-255H23.2, VDAC1P8, MARK2P8, TULP4, TMEM239, MAPKBP1, SLC5A5, MTND2P40, VCPIP1, H2BC26, THRB, RAD52, USP44,
DAW1, ZNF280B, HACE1, ZYG11B, PXYLP1, MCM9, NOCT, GON4L, EFR3B, RGSL1, SETX, ZNF639, TRIM36, AC063976.7, RP11-256K7.1, KLHL11, MIER3, OR2H2, CRB1, RLF, RAB21, RP11-93O17.2, SLC1A2, BCDIN3D, RP3-341D10.1
